GO0010508 positive regulation of autophagy
Mus musculus, miEAA, miRWalk GO mature

microRNAs (12):
mmu-miR-149-5p, mmu-miR-155-5p, mmu-miR-15a-5p, mmu-miR-181a-5p, mmu-miR-205-5p, mmu-miR-26a-5p, mmu-miR-297a-5p, mmu-miR-30e-5p, mmu-miR-324-3p, mmu-miR-340-5p, mmu-miR-425-5p, mmu-miR-7b-5p
